microRNA set: membrane fusion (GO:0061025)
Species: Mus musculus
Database: miEAA, GO Annotations indirect mature

microRNAs (52):
- mmu-let-7b-5p
- mmu-miR-106a-5p
- mmu-miR-106b-5p
- mmu-miR-1187
- mmu-miR-1198-5p
- mmu-miR-1199-5p
- mmu-miR-129-5p
- mmu-miR-149-5p
- mmu-miR-15a-5p
- mmu-miR-17-5p
- mmu-miR-1896
- mmu-miR-1900
- mmu-miR-193a-3p
- mmu-miR-193b-3p
- mmu-miR-1971
- mmu-miR-1981-5p
- mmu-miR-20a-5p
- mmu-miR-20b-5p
- mmu-miR-26a-5p
- mmu-miR-291a-3p
- mmu-miR-294-3p
- mmu-miR-295-3p
- mmu-miR-297a-5p
- mmu-miR-297b-5p
- mmu-miR-297c-5p
- mmu-miR-302a-3p
- mmu-miR-302b-3p
- mmu-miR-302d-3p
- mmu-miR-3100-3p
- mmu-miR-3100-5p
- mmu-miR-3110-5p
- mmu-miR-3471
- mmu-miR-34c-5p
- mmu-miR-350-3p
- mmu-miR-450b-3p
- mmu-miR-450b-5p
- mmu-miR-466a-5p
- mmu-miR-466d-5p
- mmu-miR-466e-5p
- mmu-miR-466i-5p
- mmu-miR-466k
- mmu-miR-466l-5p
- mmu-miR-466p-5p
- mmu-miR-466q
- mmu-miR-511-3p
- mmu-miR-5123
- mmu-miR-5125
- mmu-miR-541-5p
- mmu-miR-542-3p
- mmu-miR-686
- mmu-miR-741-3p
- mmu-miR-93-5p
